Regulator: Snapc5 (small nuclear RNA activating complex, polypeptide 5)
Species: Mus musculus
Database: RegNetwork

Targets (9):
- 6430571L13Rik (RIKEN cDNA 6430571L13 gene)
- Ccdc61 (coiled-coil domain containing 61)
- Cfap107 (cilia and flagella associated protein 107)
- Cfap300 (cilia and flagella associated protein 300)
- Fos (Fos proto-oncogene, AP-1 transcription factor subunit)
- Jun (Jun proto-oncogene, AP-1 transcription factor subunit)
- Retreg3 (reticulophagy regulator family member 3)
- Snapc1 (small nuclear RNA activating complex, polypeptide 1)
- Snapc3 (small nuclear RNA activating complex, polypeptide 3)
